Gene set: Nephronophthisis
Species: Homo sapiens
Database: Harmonizome dataset DISEASES Text-mining Gene-Disease Association Evidence Scores 2025
Description: An autosomal recessive disease that is characterized by a chronic tubulointerstitial nephritis that progress to terminal renal failure during the second decade (juvenile form) or before the age of 5 years (infantile form) resulting from dysfunction of ciliary proteins (ciliopathy). (Human Disease Ontology, DOID_12712)
Set type: disease
Association: gene-disease associations from automated text-mining of biomedical literature
Measurement: association by text-mining

Genes (595):
NPHP1, NPHP4, INVS, NPHP3, CEP290, RPGRIP1L, IQCB1, NEK8, TMEM67, TTC21B, AHI1, NEK9, ANKS6, CEP164, CC2D2A, OFD1, ARL13B, PKHD1, WDR19, IFT88, SDCCAG8, TMEM216, IFT140, MKS1, B9D1,
CEP83, PKD1, RPGRIP1, GLIS2, PKD2, B9D2, TCTN2, TCTN1, BBS1, BBS4, KIF3A, TMEM231, IFT20, RPGR, UMOD, IFT172, XPNPEP3, ANKS3, TMEM237, SCLT1, IFT80, IFT43, BBS2, ARL3, RAB8A,
IFT54, IFT122, TCTN3, WDR35, CCP110, IFT52, BBS7, C2CD3, CEP89, SLC41A1, DYNC2H1, TULP3, CNTLN, BBS5, CPLANE1, CEP41, IFT27, RAB3IP, KIF17, ARL13A, KIF7, DCDC2, TMEM138, KIAA0586, IFT74,
AVPR2, FBF1, ZNF423, BBS10, MAPKBP1, PDE6D, BBS9, TTBK2, IFT57, HNF1B, TMEM107, INPP5E, IFT46, CSPP1, SHH, CEP97, IFT81, BBS12, PCNT, DZIP1L, SMO, ALMS1, SSTR3, KIF24, CEP120,
TMEM17, GPR161, CBY1, TMEM218, PRKD1, GLI1, PAX2, BBIP1, EXOC5, SPATA7, IFT38, GLI3, WDPCP, MALL, IFT22, RHO, HYLS1, DVL1, NEK1, NPHS2, SLC41A3, NPHS1, DNAJB11, TTC8, KIF3B,
WNT9B, AQP2, VANGL2, OCRL, NXPH4, SEPTIN2, DNAAF4, GLIS1, COL4A5, CEP131, GANAB, NIN, UNC119, RGPD6, COL4A3, CCDC28B, INTU, PTCH1, SIX2, MCHR1, RAB11A, RCC1, PCM1, DNAH11, CEP63,
COL4A4, PKD1L1, DYNC2LI1, LCA5, GLI2, CEP104, NEDD9, GLIS3, BICC1, SLC41A2, RGPD5, CETN2, FAM186B, FAT4, ATXN10, PRPH2, USH2A, TULP1, EVC, PIBF1, CTNNB1, FOXJ1, CNGB1, SUFU, DNAH5,
CYS1, TINAG, DNAI1, ARF4, GUCY2D, PPIAP39, MUC1, AIPL1, EVC2, CEP152, ADCY6, FUZ, ANKRD6, DZIP1, RPE65, PODXL, COQ8B, HDAC6, ADCY3, ROM1, CLCN5, PCARE, ODF2, TMEM80, RABIF,
PRKCSH, BCAR1, INF2, UNC119B, EXOC6, CROCC, WT1, MCIDAS, EYS, DRC2, PDE6A, PRICKLE3, EXOC4, CEP135, RDH12, TTLL6, GRK1, SASS6, PRICKLE2, NEK4, MTOR, EYA1, TSC2, KIAA0753, NEK2,
LRRC45, DVL2, PRICKLE4, LZTFL1, RCC1L, CEP170, TBC1D32, TTLL3, DYNLT1, TNPO1, PATJ, FAM161A, CNGB3, APOL1, ACTN4, CFAP36, ARMC9, SERPINE2, CRX, WHRN, SALL1, ABCA4, SEC63, PLCE1, RAB28,
LMX1B, WNT4, RSPH4A, CPLANE2, NDE1, RAB23, CBFA2T3, NPY2R, AATF, DRC7, LIMS3, TRIM32, CEP162, NUP62, KIF2A, HTR6, CRB3, EHD1, ARL2, DNAI2, PRCD, DNAH9, CFAP57, CABP4, CNNM2,
SEC61A1, RFX2, GRK7, KIAA0319, KIFAP3, NEK11, RFX1, PDGFRA, ALB, PRICKLE1, SLC12A1, GMNC, AURKA, NEK7, PKD2L1, TRPV4, MYO7A, CBY3, CETN1, ZC3H11D, KIF12, NUP188, GUCA1B, PLK1, PRPF31,
ADGRV1, CETN3, PLK4, CNGA3, WDR62, CCNO, TXNDC15, PDE6B, LRP2, CALML3, TUB, CALM3, STX3, FOXD1, CALML4, DNAAF1, CALML6, WNT11, CALML5, ZIC3, SRC, FLNA, POC1B, JADE1, INPP5B,
CUBN, GUCA1A, ADAMTS9, CDC42, CFTR, DNAH6, SMAD9, SAV1, NEK6, EXOC3, HOXD11, DAND5, TGFB1, NME3, DAW1, IHH, RP1L1, CEP76, KCTD17, KCNV2, RSPH9, CNGA1, RABEP1, VANGL1, REN,
DRC4, TUBE1, ADCY5, PRKACA, USH1G, PDE4C, PRKACG, CD2AP, DEUP1, SSX2IP, PRKACB, WNT5A, TUBD1, POC1A, IMPG1, PACS1, DCDC2B, HNF4A, PAX8, CDH16, DCHS1, TOGARAM1, TRPC6, EXOC8, GAPDH,
SLC12A3, CEP350, C11orf24, DRC1, DNAAF3, REEP6, CDK5RAP2, NUP93, MYH14, WWTR1, RHOA, EFHC1, CRB2, IMPDH1, DNAH8, RGS9BP, CELSR2, CC2D2B, PMPCB, ASAP1, LHX1, PARD6A, DGKE, HIF1AN, CEP19,
SAG, SH2D4B, CCDC14, FREM2, PTK2B, CLCNKB, GSK3B, DNAH1, DYNLL1, NUP133, ZMYND12, EXOC1, COQ6, STK11, NINL, PKD1L3, CEP192, TRIP11, MAK, RD3, HOXB7, AGXT, AGBL5, TEKT1, CCDC40,
IQSEC1, DNAH7, RASA1, SST, AXIN1, NEK5, BSND, PTPRU, JAG1, ALG8, HAVCR1, FXYD2, RTTN, ARHGDIA, MROH6, ARRB2, ACTB, PMPCA, CNNM1, DCTN1, MIPEP, DDX59, KIF13B, SLC66A1, CDH1,
TMEM69, GREB1L, HYDIN, SLC7A9, PDE6H, CFAP300, NEDD1, RSPH3, LATS1, LGALS4, LRP5, CDH17, LEFTY2, TTLL5, ARRB1, CFAP52, FLNC, RSPH1, CEP250, TTLL10, GNAT2, EFCC1, FAM149B1, TRIM8, FLNB,
RCVRN, CACNA1F, MAPRE3, SIX1, ACE, CLVS2, GNGT1, COQ2, XPNPEP1, PCDH15, DNAAF2, ATP6V1B1, RANBP2, NEK10, MYC, SHROOM3, BMP4, CEP72, AKT1, AVP, LRCH3, STK38L, SAXO2, DNAH17, RBM48,
BLOC1S2, KIRREL1, EGF, AQP1, MAP4, EVI5L, EXOC7, FZD4, NEK3, CCDC102A, RABEP2, ARHGEF2, STIL, SEC61B, DAAM1, SCRIB, DCX, CCDC63, MTLN, CASR, AVPI1, CNNM4, USH1C, UNC45A, MYH9,
POC5, CDK5, SCAPER, TBL1X, CCDC68, CLRN1, NME7, FZD8, ROBO2, DYNLL2, FHAD1, RFX3, WNT7B, NUP205, CTNS, FN1, C5orf52, CELSR1, TP53, ESPN, ANKMY2, VHL, ZBTB14, PAX6, FGF9,
PACRG, GOLGB1, SNX3, MAF, CDH23, FGF8, NDEL1, STT3A, SLC4A1, IMMP2L, MAP2K1, ANKRD46, WNT3A, FRAS1, TMEM255A, LRAT, CST3, CDKN3, STK36, NRL, ARR3, CCDC39, FAM168B, ARHGEF19, HAP1,
GDNF, DCTN5, RAX2, ST6GALNAC1, VSX2, RFX4, ZNF274, MERTK, COL4A1, CEP128, KIF19, DCTN2, AXIN2, CDKL1, CNKSR2, UPK3A, ARHGAP24, SLC22A14, NKX2-2, MOB2
